Organism: Homo sapiens
Source: Enrichr library ClinVar 2025
Set type: genes associated with a disease
Resource: https://www.ncbi.nlm.nih.gov/clinvar/

Genes (53):
- TMPO (thymopoietin)
- NAT8 (N-acetyltransferase 8 (putative))
- ABCC9 (ATP binding cassette subfamily C member 9)
- LDB3 (LIM domain binding 3)
- SHOC2 (SHOC2 leucine rich repeat scaffold protein)
- ILK (integrin linked kinase)
- EMD (emerin)
- LAMP2 (lysosome associated membrane protein 2)
- MYOZ2 (myozenin 2)
- DSG2 (desmoglein 2)
- TRIM63 (tripartite motif containing 63)
- DSC3 (desmocollin 3)
- RBM20 (RNA binding motif protein 20)
- JUP (junction plakoglobin)
- JPH2 (junctophilin 2)
- KCNH2 (potassium voltage-gated channel subfamily H member 2)
- PKP2 (plakophilin 2)
- DTNA (dystrobrevin alpha)
- MIB1 (MIB E3 ubiquitin protein ligase 1)
- MYBPC3 (myosin binding protein C3)
- TNNI3 (troponin I3, cardiac type)
- CSRP3 (cysteine and glycine rich protein 3)
- SCN5A (sodium voltage-gated channel alpha subunit 5)
- NEXN (nexilin F-actin binding protein)
- ANKRD1 (ankyrin repeat domain 1)
- SOS1 (SOS Ras/Rac guanine nucleotide exchange factor 1)
- VCL (vinculin)
- BAG3 (BAG cochaperone 3)
- MYH7 (myosin heavy chain 7)
- LMNA (lamin A/C)
- RNASE3 (ribonuclease A family member 3)
- TXNRD2 (thioredoxin reductase 2)
- MYH6 (myosin heavy chain 6)
- DES (desmin)
- LAMA4 (laminin subunit alpha 4)
- CTNNA3 (catenin alpha 3)
- TTR (transthyretin)
- PRKAG2 (protein kinase AMP-activated non-catalytic subunit gamma 2)
- TNNT2 (troponin T2, cardiac type)
- MYLK2 (myosin light chain kinase 2)
- MYPN (myopalladin)
- MYL2 (myosin light chain 2)
- MYL3 (myosin light chain 3)
- MYOM1 (myomesin 1)
- DSPP (dentin sialophosphoprotein)
- ACTC1 (actin alpha cardiac muscle 1)
- TCAP (titin-cap)
- ACTN2 (actinin alpha 2)
- FLNC (filamin C)
- TPM1 (tropomyosin 1)
- DMD (dystrophin)
- RYR2 (ryanodine receptor 2)
- CFH (complement factor H)

Gene list: PRIMARY FAMILIAL HYPERTROPHIC CARDIOMYOPATHY
